Organism: Rattus norvegicus
Source: Gene Ontology annotations
Aspect: biological process
Evidence codes: IBA biological aspect of ancestor; ISO sequence orthology; ISS sequence or structural similarity

Genes annotated directly (5):
- Abca2 (ATP binding cassette subfamily A member 2): involved in, ISS; ISO
- Enpp7 (ectonucleotide pyrophosphatase/phosphodiesterase 7): involved in, ISS; ISO
- Smpd2: involved in, IBA
- Smpd3: acts upstream of or within, ISO | involved in, ISS; IBA; ISO
- Smpd5: involved in, IBA

Further genes annotated to more specific terms (21):
Abca8, Asah1, Cers1, Cers4, Cers5, Cert1, Degs1, Gdf1, Kdsr, Osbp, Pemt, Psap, Sgms1, Sgms2, Smpd1, Smpd4, Smpdl3b, Sptlc1, Sptlc2, Sptssa, Vapa

GO term: sphingomyelin metabolic process
The chemical reactions and pathways involving sphingomyelin, N-acyl-4-sphingenyl-1-O-phosphorylcholine, any of a class of phospholipids in which the amino group of sphingosine is in amide linkage with one of several fatty acids, while the terminal hydroxyl group of sphingosine is esterified to phosphorylcholine.
Identifier: GO:0006684
Synonyms: sphingomyelin metabolism
Parent terms: is a phospholipid metabolic process; is a sphingolipid metabolic process
Child terms with annotated genes: sphingomyelin catabolic process (8); sphingomyelin biosynthetic process (16)
